# ZNF217 (zinc finger protein 217) (part 3 of 3)

Organism: Homo sapiens
Source: GTRD 20.06
Method: at least one ChIP-seq meta-cluster of the factor in the promoter, -1000 to +100 bp from the transcription start site

Bound genes, continued:
PITX1, PITX1-AS1, PIWIL2, PIWIL4, PJA2, PKD1L2, PKD2L2, PKM, PKMYT1, PKN2, PKN3, PKNOX1, PKP2, PKP3, PLA2G4B, PLA2G4C, PLA2G6, PLA2R1, PLAA, PLAC1, PLAC9, PLAC9P1, PLAGL2, PLAUR, PLBD1,
PLBD1-AS1, PLCB4, PLCH1, PLCXD2, PLEC, PLEKHA1, PLEKHA5, PLEKHA6, PLEKHA8, PLEKHA8P1, PLEKHB1, PLEKHF2, PLEKHJ1, PLEKHM1P1, PLEKHM3, PLGRKT, PLK1, PLK3, PLK4, PLOD3, PLPBP, PLPP3, PLRG1, PLS1, PLSCR3,
PLXDC1, PMAIP1, PMEPA1, PMP22, PMPCB, PMS1, PMS2, PMS2P3, PMS2P4, PNISR, PNKD, PNN, PNN-AS1, PNO1, PNPLA1, PNPLA4, PNPLA6, PNPLA8, PNPT1, PNRC2, POC1A, POC1B-GALNT4, POC5, POFUT1, POFUT3,
POGLUT1, POGLUT2, POGLUT3, POGZ, POLD3, POLD4, POLDIP2, POLDIP3, POLE, POLE3, POLK, POLL, POLM, POLQ, POLR1A, POLR1B, POLR1C, POLR1E, POLR1F, POLR1G, POLR1H, POLR1HASP, POLR2C, POLR2E, POLR2H,
POLR2I, POLR2J, POLR2J3-UPK3BL2, POLR2J4, POLR2L, POLR2M, POLR3B, POLR3D, POLR3E, POLR3F, POLR3G, POLRMT, POMGNT1, POMGNT2, POMK, POMP, PON2, POP1, POP4, POP7, POT1, POU2F1, POU2F3, POU6F1, PPA2,
PPAN, PPAN-P2RY11, PPARD, PPARG, PPCDC, PPFIA3, PPFIA4, PPFIBP1, PPFIBP2, PPIA, PPID, PPIE, PPIG, PPIH, PPIL2, PPIL3, PPIP5K2, PPM1D, PPM1H, PPM1J, PPM1L, PPME1, PPOX, PPP1CA, PPP1CB,
PPP1R10, PPP1R11, PPP1R12B, PPP1R12C, PPP1R13B, PPP1R13L, PPP1R15A, PPP1R1B, PPP1R21, PPP1R26, PPP1R26-AS1, PPP1R37, PPP1R3F, PPP1R7, PPP1R8, PPP2R1B, PPP2R3B, PPP2R3C, PPP2R5A, PPP2R5B, PPP2R5E, PPP3CB, PPP3CB-AS1, PPP4R2, PPP4R3B,
PPP5C, PPP6C, PPP6R1, PPP6R3, PPRC1, PPT2, PPT2-EGFL8, PPTC7, PPWD1, PQBP1, PRAF2, PRCC, PRCP, PRDM15, PRDM6, PRDM6-AS1, PRDX5, PREB, PRECSIT, PRELID3BP5, PREP, PREPL, PREX1, PRH1, PRH1-PRR4,
PRIM1, PRIM2, PRKAB1, PRKAB1-AS1, PRKAG2, PRKCD, PRKCE, PRKCH, PRKCI, PRKCSH, PRKDC, PRKG1, PRKG2-AS1, PRKN, PRKRIP1, PRMT1, PRMT3, PRMT5, PRMT5-DT, PRMT6, PROM2, PRORP, PRORSD1P, PROSER1, PROSER3,
PRPF18, PRPF19, PRPF31, PRPF39-DT, PRPF4, PRPF40A, PRPF40B, PRPF6, PRPSAP1, PRPSAP2, PRR11, PRR14, PRR15, PRR15L, PRR3, PRR4, PRRC1, PRRC2A, PRRC2C, PRRG2, PRRT1, PRRT3, PRSS16, PRSS27, PRUNE1,
PRXL2C, PSCA, PSEN2, PSENEN, PSG4, PSIP1, PSKH2, PSMA1, PSMA2, PSMA3, PSMA3-AS1, PSMA5, PSMA6, PSMB1, PSMB3, PSMB4, PSMB5, PSMB6, PSMB7, PSMB8, PSMB9, PSMC1, PSMC2, PSMC3, PSMC4,
PSMC5, PSMD10, PSMD11, PSMD13, PSMD14, PSMD14-DT, PSMD2, PSMD3, PSMD4, PSMD6, PSMD7, PSMD8, PSME2, PSME2P3, PSME3, PSMF1, PSMG1, PSMG3, PSMG3-AS1, PSMG4, PSORS1C1, PSPC1, PSPH, PSTK, PTAR1,
PTBP1, PTCD1, PTCD2, PTCD3, PTCH1, PTDSS2, PTEN, PTGES2, PTGES2-DT, PTGES3, PTGES3L, PTGES3L-AARSD1, PTGFRN, PTK2B, PTK7, PTMA, PTOV1, PTP4A1, PTPA, PTPMT1, PTPN11, PTPN12, PTPN21, PTPN22, PTPN4,
PTPN6, PTPRA, PTPRE, PTPRG, PTPRH, PTRH1, PTRH2, PTS, PUM2, PUM3, PURB, PURG, PUS10, PUS3, PVT1, PWP1, PXK, PXMP2, PXN-AS1, PXYLP1, PYCR1, PYROXD1, QKI, QNG1, QPCTL,
QRICH1, QRSL1, QTMAN, QTRT1, QTRT2, R3HCC1L, R3HDM1, R3HDML-AS1, RAB10, RAB11A, RAB11B, RAB11FIP4, RAB14, RAB17, RAB17-DT, RAB18, RAB19, RAB1A, RAB1B, RAB25, RAB26, RAB27A, RAB29, RAB2A, RAB30,
RAB30-DT, RAB33B, RAB35, RAB37, RAB3C, RAB3IP, RAB3IP-DT, RAB5C, RAB6A, RAB7A, RAB8B, RABAC1, RABEP2, RABGEF1, RABGGTA, RABL2A, RABL3, RABL6, RAC1, RACGAP1, RACK1, RAD1, RAD18, RAD23B, RAD50,
RAD51, RAD51AP1, RAD51B, RAD51C, RAD52, RAD54L, RAD9A, RADIL, RAE1, RAF1, RAG1, RALBP1, RALGAPA2, RAMACL, RANBP1, RANBP10, RANBP17, RANBP6, RANBP9, RANGAP1, RAP1GDS1, RAP2A, RAP2C-AS1, RAPGEF2, RAPGEF3,
RAPGEF4, RAPGEF5, RAPGEF6, RAPGEFL1, RARA, RARG, RARS1, RASA1, RASA4, RASAL2, RASAL2-AS1, RASEF, RASGRF1, RASSF6, RAVER1, RB1, RB1-DT, RBAK, RBAK-RBAKDN, RBBP4, RBBP5, RBBP6, RBBP8, RBBP8NL, RBBP9,
RBFOX2, RBKS, RBL1, RBL2, RBM12B, RBM12B-DT, RBM14, RBM14-RBM4, RBM15, RBM15B, RBM17, RBM18, RBM19, RBM22, RBM24, RBM25, RBM27, RBM27-POU4F3, RBM28, RBM3, RBM33, RBM33-DT, RBM38, RBM41, RBM42,
RBM47, RBM48, RBM5, RBM6, RBM7, RBM8A, RBMS2, RBPJ, RBSN, RC3H2, RCAN1, RCC1, RCC1L, RCCD1, RCHY1, RCOR1, RDH10, RDH10-AS1, RDH11, RDH13, RDH14, RDH5, RECQL, RECQL5, REEP3,
REEP6, REL, REL-DT, RELL1, RELT, RESF1, RETREG1-AS1, RETREG2, RETSAT, REX1BD, REXO2, REXO4, RFC1, RFC2, RFC4, RFFL, RFKP3, RFT1, RFX1, RFX4, RFX7, RFXANK, RGL2, RGP1, RGS3,
RGS5, RGS9, RHBDD2, RHBDD3, RHBDL1, RHCE, RHOA, RHOBTB2, RHOBTB3, RHOC, RIBC1, RIC8A, RIC8B, RIDA, RIGI, RILPL1, RILPL2, RIMKLB, RIMS1, RINT1, RIOK1, RIOK3, RIOX2, RIPOR1, RIT1,
RLIG1, RLN1, RMDN1, RMDN3, RMI2, RMND1, RMP24, RMP64, RN7SKP114, RN7SKP175, RN7SL153P, RN7SL181P, RN7SL211P, RN7SL3, RN7SL346P, RN7SL38P, RN7SL45P, RN7SL525P, RN7SL820P, RN7SL832P, RNA5SP168, RNA5SP18, RNA5SP21, RNA5SP493, RNA5SP89,
RNASEH2A, RNASEH2C, RNASEK, RNASEK-C17orf49, RND3, RNF10, RNF113A, RNF121, RNF139, RNF139-DT, RNF144B, RNF146, RNF149, RNF150, RNF166, RNF168, RNF185, RNF186-AS1, RNF187, RNF20, RNF213-AS1, RNF216, RNF216P1, RNF24, RNF25,
RNF26, RNF31, RNF38, RNF39, RNF40, RNF43, RNF44, RNF6, RNFT1, RNFT1-DT, RNGTT, RNH1, RNMT, RNPC3, RNPC3-DT, RNPS1, RNU12, RNU4-38P, RNU4-86P, RNU5B-1, RNU5D-1, RNU5E-1, RNU5F-1, RNU6-1013P, RNU6-1105P,
RNU6-1143P, RNU6-125P, RNU6-1276P, RNU6-1301P, RNU6-1320P, RNU6-197P, RNU6-2, RNU6-266P, RNU6-415P, RNU6-563P, RNU6-616P, RNU6-678P, RNU6-777P, RNU6-92P, RNU6ATAC, RNU7-27P, RNU7-35P, RNU7-75P, RNVU1-14, RNVU1-21, RNVU1-27, RNVU1-2A, RNVU1-3, RNY1, RNY4,
RNY4P25, ROBO3, ROCK1, ROCK2, RP1, RPA1, RPA2, RPAIN, RPAP3, RPF1, RPF2, RPGRIP1L, RPH3AL, RPIA, RPL10, RPL11, RPL12, RPL13A, RPL14, RPL15, RPL17, RPL17-C18orf32, RPL18, RPL18A, RPL21,
RPL21P2, RPL22, RPL22L1, RPL23A, RPL23AP7, RPL23AP79, RPL24, RPL26, RPL26L1, RPL26L1-AS1, RPL27, RPL27A, RPL28, RPL29, RPL3, RPL30P12, RPL32, RPL32P3, RPL32P30, RPL34, RPL34-DT, RPL35A, RPL36, RPL36A, RPL36A-HNRNPH2,
RPL36AL, RPL37, RPL37A, RPL38, RPL39L, RPL4, RPL41, RPL5P24, RPL5P7, RPL6, RPL7, RPL7A, RPL7L1, RPL7L1P8, RPL8, RPL9, RPLP0, RPLP1, RPLP2, RPN1, RPP14, RPP21, RPP25, RPP30, RPP40,
RPPH1, RPRD1B, RPRD2, RPRM, RPS10, RPS10-NUDT3, RPS13, RPS14, RPS15, RPS15A, RPS17, RPS17P6, RPS18, RPS19, RPS19BP1, RPS20, RPS20P25, RPS20P29, RPS21, RPS21-DT, RPS24, RPS25, RPS26, RPS27, RPS27A,
RPS28, RPS29, RPS3, RPS3A, RPS4Y1, RPS6, RPS6KB2, RPS7, RPS8, RPSA, RPSAP31, RPUSD2, RPUSD3, RPUSD4, RRAGC-DT, RRAS, RRBP1, RREB1, RRM1, RRM2B, RRP12, RRP15, RRP1B, RRP36, RRS1,
RRS1-DT, RSAD1, RSBN1, RSF1, RSL24D1, RSPH1, RSU1, RTBDN, RTCB, RTEL1, RTEL1-TNFRSF6B, RTL8A, RTN4IP1, RTN4RL1, RTN4RL2, RTTN, RUBCN, RUFY1, RUMY1, RUNDC1, RUNDC3B, RUSC1, RUVBL1, RWDD1, RWDD2A,
RWDD3, RXRB, S100A10, S100A11, S100A2, S100PBP, S1PR2, SAC3D1, SACK1A, SACK1D, SACK1H, SAE1, SAMD12, SAMD13, SAMD4A, SAMD4B, SAMM50, SANBR, SAP130, SAP30, SAP30-DT, SAP30BP, SAP30L, SAP30L-AS1, SAPCD2,
SAR1B, SARAF, SARS2, SART1, SART3, SASH1, SASS6, SAXO2, SAYSD1, SBDS, SBDSP1, SBK1, SBNO2, SCAF1, SCAI, SCAMP3, SCAMP4, SCAND1, SCAP, SCARB2, SCARNA13, SCARNA16, SCARNA2, SCFD2, SCG5,
SCGB2A2, SCLT1, SCML1, SCN2A, SCN4B, SCNN1A, SCOC, SCP2, SCRIB, SCRN2, SCRN3, SCTR-AS1, SCYL2, SCYL3, SDAD1, SDCBP2, SDCCAG8, SDE2, SDF4, SDHAP1, SDHAP4, SDHB, SDHC, SDK1, SDR42E1,
SDSL, SEC11C, SEC13, SEC14L1, SEC14L2, SEC14L5, SEC22B, SEC23IP, SEC24A, SEC61B, SEC62, SECISBP2L, SECTM1, SEL1L, SEL1L3, SELENOH, SELENOM, SELENON, SELENOW, SEM1, SEMA3B, SEMA3C, SEMA4A, SEMA4B, SEMA4D,
SEMA5A, SEMA6A, SENP1, SEPSECS, SEPTIN1, SEPTIN10, SEPTIN2, SEPTIN7, SEPTIN7-DT, SEPTIN7P13, SEPTIN7P2, SEPTIN9, SERAC1, SERBP1, SERF2, SERINC3, SERINC4, SERP1, SERPINB1, SERPINF1, SERPINH1, SERPINI1, SERTAD3, SERTAD3-AS1, SESN1,
SESN2, SESN3, SETD1A, SETD3, SETDB1, SETDB2, SETMAR, SETX, SF1, SF3A1, SF3A2, SF3A3, SF3B1, SF3B2, SF3B3, SF3B4, SF3B5, SF3B6, SFN, SFSWAP, SFT2D3, SFXN5, SGF29, SGK3, SGMS1,
SGMS2, SGO2, SGSM1, SGSM2, SGTA, SH2B1, SH2D5, SH2D6, SH2D7, SH3BGRL2, SH3BP5L, SH3D19, SH3KBP1, SH3YL1, SHARPIN, SHB, SHC3, SHC4, SHCBP1L, SHF, SHH, SHLD1, SHLD3, SHMT2, SHOC2,
SHOX2, SHPK, SHPRH, SHROOM3, SIAH2, SIKE1, SIL1, SIN3B, SINHCAF, SIPA1L3, SIRAL1, SIRT2, SIRT3, SIRT4, SIRT6, SIX5, SKA2, SKAP1, SKAP2, SKIC2, SKIC3, SKIC8, SKP2, SLAIN1, SLAIN2,
SLBP, SLC10A7, SLC11A2, SLC12A6, SLC12A9, SLC15A2, SLC16A10, SLC16A3, SLC16A6, SLC19A2, SLC19A3, SLC1A5, SLC20A1, SLC22A15, SLC24A1, SLC25A10, SLC25A12, SLC25A15, SLC25A19, SLC25A20, SLC25A21, SLC25A23, SLC25A24, SLC25A25, SLC25A26,
SLC25A27, SLC25A28, SLC25A36, SLC25A38, SLC25A39, SLC25A44, SLC25A51, SLC25A53, SLC26A11, SLC26A6, SLC27A4, SLC27A5, SLC28A2-AS1, SLC29A1, SLC29A2, SLC29A3, SLC2A1, SLC2A4, SLC2A8, SLC30A1, SLC30A10, SLC30A5, SLC30A9, SLC31A2, SLC33A1,
SLC35A1, SLC35A3, SLC35A4, SLC35A5, SLC35B1, SLC35B4, SLC35E1, SLC35E3, SLC36A1, SLC36A4, SLC37A1, SLC37A3, SLC38A1, SLC38A10, SLC38A2, SLC38A4-AS1, SLC38A6, SLC38A7, SLC38A9, SLC39A10, SLC39A11, SLC39A13, SLC39A3, SLC39A6, SLC39A7,
SLC39A8, SLC39A9, SLC41A2, SLC43A1, SLC44A1, SLC44A2, SLC45A4, SLC46A3, SLC4A11, SLC4A1AP, SLC4A2, SLC4A3, SLC4A7, SLC51B, SLC52A3, SLC60A1, SLC66A3, SLC67A1, SLC68A1, SLC6A9, SLC71A2, SLC71A3P, SLC7A1, SLC7A2, SLC7A6,
SLC7A7, SLC7A8, SLC8B1, SLC9A1, SLC9A5, SLCO2B1, SLCO3A1, SLIRP, SLITRK6, SLMAP, SLTM, SLX4, SLX4IP, SMAD1, SMAD7, SMAP1, SMARCA2, SMARCA5, SMARCAD1, SMARCAD1-DT, SMARCAL1, SMARCB1, SMARCC2, SMARCD1, SMARCD2,
SMARCD3, SMARCE1, SMC1A, SMC2, SMC3, SMC5, SMCO4, SMCR8, SMG1P3, SMG5, SMG7, SMG7-AS1, SMG8, SMG9, SMIM12, SMIM13, SMIM2-AS1, SMIM20, SMIM26, SMIM30, SMIM35, SMIM47, SMIM7, SMPD3, SMU1,
SMUG1, SMURF2, SMYD4, SMYD5, SNAI1, SNAP23, SNAP47, SNAPC2, SNAPC3, SNAPC5, SNAPIN, SNCAIP-AS3, SNHG10, SNHG11, SNHG12, SNHG16, SNHG17, SNHG19, SNHG20, SNHG25, SNHG26, SNHG3, SNHG32, SNHG4, SNHG7,
SNHG8, SNIP1, SNORA16A, SNORA24, SNORA50C, SNORD104, SNORD114-1, SNORD118, SNORD12C, SNORD13, SNORD15A, SNORD19, SNORD35B, SNORD38A, SNORD3J, SNORD42B, SNORD43, SNORD48, SNORD54, SNORD55, SNORD58B, SNORD60, SNORD95, SNRNP200, SNRNP27,
SNRNP35, SNRNP70, SNRPA, SNRPB, SNRPB2, SNRPC, SNRPD1, SNRPD3, SNRPE, SNRPF, SNRPF-DT, SNRPG, SNU13, SNW1, SNX1, SNX10, SNX15, SNX16, SNX17, SNX19, SNX20, SNX27, SNX3, SNX30, SNX30-DT,
SNX5, SNX8, SOCS1, SOCS2, SOCS4, SOCS5, SOD2, SORBS1, SORBS2, SORBS3, SOS1, SOWAHC, SOX2-OT, SOX6, SP1, SP100, SP140L, SP4, SP7, SPA17, SPACA5, SPACA9, SPAG17, SPAG4, SPAG7,
SPAG8, SPART, SPAST, SPATA12, SPATA17, SPATA2, SPATA20, SPATA41, SPATA6, SPATA7, SPATS2, SPATS2L, SPC25, SPCS1, SPCS2, SPECC1, SPECC1-DT, SPECC1L, SPEF1, SPESP1, SPG21, SPHK2, SPINK5, SPINT2, SPIRE2,
SPNS1, SPON1, SPPL2B, SPRED2, SPRY4, SPRYD4, SPSB1, SPSB3, SPTBN4, SPTLC1, SPTLC3, SPTSSB, SPTY2D1, SQSTM1, SRA1, SRBD1, SRC, SRCAP, SRCAP-AS1, SRCIN1, SRD5A1, SRD5A3, SRD5A3-AS1, SREBF2, SREK1IP1,
SRF, SRGAP2, SRI, SRP14, SRP14-DT, SRP19, SRP54, SRP72, SRP72P2, SRP9, SRPRB, SRRD, SRRM1, SRRM2, SRRM2-AS1, SRRM5, SRRT, SRSF10, SRSF11, SRSF2, SS18, SSB, SSBP1, SSBP2, SSH1,
SSNA1, SSR2, SSR3, SSR4P1, SSTR5, SSTR5-AS1, SSU72, SSU72-AS1, ST13, ST20, ST3GAL2, ST3GAL4, ST3GAL5, ST6GAL2, ST6GALNAC6, ST7L, ST8SIA6, STAG2, STAG3L4, STAG3L5P, STAM, STAMBP, STAP2, STARD10, STARD3,
STARD3NL, STAT1, STAT3, STAT6, STAU1, STC2, STEAP1, STEEP1, STIM2, STK10, STK11IP, STK16, STK17B, STK25, STK35, STK36, STK38L, STK40, STMN1, STMN3, STMP1, STPG1, STPG2, STRADB, STRBP,
STRIP1, STRN, STT3A-AS1, STUB1, STUB1-DT, STX10, STX16, STX16-NPEPL1, STX18, STX18-AS1, STX19, STX4, STXBP1, STXBP4, STXBP5-AS1, STYXL1, SUCLG1, SUCO, SUDS3, SUFU, SUGCT, SUGT1P3, SULF1, SULF2, SULT2B1,
SUMO2P5, SUN1, SUPT3H, SUPT4H1, SUPT5H, SUPT7L, SUPV3L1, SURF6, SUSD3, SUV39H1, SVIL-AS1, SVIP, SVOP, SWI5, SWT1, SYAP1, SYCE2, SYF2, SYMPK, SYNCRIP, SYNE2, SYNJ2, SYPL1, SYS1, SYS1-DBNDD2,
SYT11, SYT12, SYT3, SYT7, SYT8, SYT9-AS1, SYTL1, SYTL2, SYTL5, SZRD1, SZT2, TAB2, TAB3, TACC3, TACO1, TACR1-AS1, TADA2A, TAF11, TAF15, TAF1C, TAF2, TAF3, TAF4B, TAF6L, TAF8,
TAFA2, TALDO1, TANC1, TANGO6, TANK, TAP2, TARBP2, TARS1, TARS2, TAS1R1, TASOR2, TATDN1, TATDN3, TBC1D13, TBC1D14, TBC1D16, TBC1D17, TBC1D19, TBC1D2, TBC1D22A, TBC1D23, TBC1D2B, TBC1D31, TBC1D4, TBC1D8,
TBC1D8B, TBC1D9, TBCB, TBCCD1, TBCD, TBCK, TBL1X, TBL3, TBP, TBPL1, TBX6, TCAF1, TCEA1, TCEA2, TCEANC2, TCERG1, TCF12, TCF25, TCF3, TCHP, TCIRG1, TCOF1, TCP11L1, TCP11L2, TCTA,
TCTN2, TCTN3, TDP1, TDP2, TDRD3, TECPR1, TEDC1, TEF, TEFM, TELO2, TEN1, TEN1-CDK3, TENT2, TENT5A, TEPSIN, TERF2, TET2, TEX14, TEX2, TFAP2C, TFB1M, TFB2M, TFEB, TFF1, TFIP11,
TFIP11-DT, TFPT, TFRC, TG, TGFBI, TGFBR3L, TGFBRAP1, TGIF1, TGILR, TGOLN2, THADA, THAP1, THAP10, THAP11, THAP2, THAP4, THAP5, THAP6, THAP7, THAP7-AS1, THBS3, THBS4, THEM4, THEM6, THG1L,
THOC2, THOC7, THRA, THRAP3, THSD4, THTPA, THUMPD1, THUMPD3, THYN1, TIA1, TIAL1, TIFA, TIGAR, TIGD1, TIGD2, TIGD4, TIGD6, TIMM10B, TIMM13, TIMM17B, TIMM21, TIMM22, TIMM23, TIMM29, TIMM44,
TIMM9, TIMMDC1, TIMP1, TIPARP, TIPIN, TIPRL, TJP1, TJP2, TJP3, TK2, TKFC, TKT, TLCD1, TLCD2, TLCD4, TLE2, TLE4, TLL2, TLN1, TM2D1, TM4SF1, TM4SF1-AS1, TM4SF19-AS1, TM4SF4, TM7SF3,
TM9SF1, TM9SF4, TMA16, TMBIM1, TMC4, TMC6, TMC8, TMCC2, TMCO1, TMCO4, TMED1, TMED10, TMED2, TMED3, TMED5, TMED7, TMED7-TICAM2, TMED9, TMEM101, TMEM102, TMEM105, TMEM106A, TMEM106B, TMEM109, TMEM109-DT,
TMEM11, TMEM11-DT, TMEM114, TMEM115, TMEM116, TMEM126A, TMEM127, TMEM128, TMEM129, TMEM131, TMEM134, TMEM135, TMEM138, TMEM160, TMEM161A, TMEM161B, TMEM161B-DT, TMEM164, TMEM165, TMEM167B, TMEM167B-DT, TMEM168, TMEM170A, TMEM170B, TMEM18,
TMEM181, TMEM184A, TMEM186, TMEM191A, TMEM192, TMEM198B, TMEM203, TMEM208, TMEM214, TMEM218, TMEM219, TMEM222, TMEM229B, TMEM230, TMEM231, TMEM242, TMEM243, TMEM245, TMEM248, TMEM250, TMEM253, TMEM258, TMEM259, TMEM260, TMEM267,
TMEM268, TMEM30A-DT, TMEM33, TMEM37, TMEM38A, TMEM39A, TMEM41A, TMEM41B, TMEM43, TMEM45A, TMEM50B, TMEM51, TMEM51-AS1, TMEM59, TMEM62, TMEM67, TMEM69, TMEM70, TMEM79, TMEM80, TMEM87A, TMEM87B, TMEM8B, TMEM9, TMEM94,
TMEM9B, TMPRSS11F, TMPRSS13, TMPRSS6, TMT1A, TMTC2, TMTC3, TMUB1, TMUB2, TMX2, TMX2-CTNND1, TNFAIP1, TNFRSF10A, TNFSF9, TNK2, TNKS, TNPO1, TNPO2, TNPO3, TNRC6B, TNS2, TNS4, TOB1, TOE1, TOGARAM1,
TOLLIP, TOMM22, TOMM40, TOMM40L, TOMM5, TOMM6, TOMM7, TOMM70, TOP3A, TOP3B, TOP6BL, TOPBP1, TOPORS, TOR1A, TOR1AIP1, TOR1AIP2, TOR2A, TP53, TP53BP1, TP53BP2, TP53I3, TP53TG1, TPD52, TPI1P2, TPM4,
TPMT, TPP2, TPR, TPRG1, TPRKB, TPRXL, TPST1, TRA2B, TRABD, TRAF4, TRAF6, TRAF7, TRAK2, TRAM2, TRAM2-AS1, TRAPPC13, TRAPPC2L, TRAPPC3, TRAPPC4, TRAPPC6A, TRAPPC8, TRAPPC9, TRAV12-2, TRBV8-1, TRDMT1,
TREX2, TRGV7, TRGV9, TRGVB, TRIAP1, TRIB1, TRIB3, TRIM11, TRIM11-AS1, TRIM13, TRIM15, TRIM16, TRIM16L, TRIM2, TRIM22, TRIM23, TRIM28, TRIM29, TRIM32, TRIM35, TRIM37, TRIM4, TRIM41, TRIM45, TRIM52,
TRIM59, TRIM62, TRIM69, TRIP10, TRIP11, TRIP12, TRIP13, TRIP4, TRMO, TRMT1, TRMT10A, TRMT10B, TRMT10C, TRMT112, TRMT13, TRMT1L, TRMT2A, TRMT2B, TRMT44, TRMT5, TRMT6, TRMT61A, TRMT61B, TRMU, TROAP,
TRPC4AP, TRPM7, TRPT1, TRUB1, TRUB2, TSACC, TSC1, TSC2, TSC22D1, TSC22D2, TSC22D3, TSC22D4, TSEN2, TSEN34, TSEN54, TSFM, TSG101, TSGA10, TSLIG1, TSLIG3B, TSN, TSNARE1, TSNAX, TSNAX-DISC1, TSNAX-DT,
TSNAXIP1, TSPAN10, TSPAN13, TSPAN31, TSPAN4, TSPAN5, TSPAN9, TSPO, TSPYL4, TSR1, TSR2, TSR3, TSSC4, TSSK6, TTBK1, TTBK2, TTC1, TTC13, TTC14, TTC14-DT, TTC16, TTC21A, TTC21B, TTC22, TTC23L,
TTC23L-AS1, TTC31, TTC32, TTC33, TTC38, TTC4, TTC5, TTC7A, TTC8, TTF2, TTI1, TTI2, TTLL11, TTLL4, TTYH2, TTYH3, TUBA1A, TUBA1C, TUBAP10, TUBB, TUBB4B, TUBGCP6, TUFM, TUFT1, TUSC2,
TUT1, TUT7, TVP23B, TWNK, TWSG1, TXLNG, TXN2, TXNDC11, TXNDC12, TXNDC15, TXNDC17, TXNDC9, TXNL1, TXNL4A, TXNL4B, TXNRD1, TXNRD2, TYW1, TYW1B, TYW3, TYW5, TZMP1, U2AF1L4, U2AF2, U2SURP,
U2SURP-AS1, UBA1, UBA5, UBA52, UBA6, UBA6-DT, UBAC1, UBALD1, UBALD2, UBAP2, UBAP2L, UBB, UBC, UBE2D1, UBE2D2, UBE2D3, UBE2D4, UBE2E1, UBE2E2, UBE2E2-DT, UBE2E3, UBE2G1, UBE2H, UBE2I, UBE2K,
UBE2L3, UBE2L6, UBE2N, UBE2O, UBE2Q1, UBE2Q2P1, UBE2V1, UBE2V1P4, UBE2V2, UBE2Z, UBE3B, UBE4A, UBE4B, UBFD1, UBIAD1, UBL3, UBL5, UBL7, UBL7-DT, UBLCP1, UBN2, UBOX5, UBQLN1, UBQLN1-AS1, UBQLN4,
UBR1, UBR2, UBR4, UBTD2, UBTF, UBXN1, UBXN11, UBXN2B, UBXN4, UBXN8, UCHL1, UCHL1-DT, UCK1, UCKL1, UFC1, UFD1, UFSP2, UGT1A6, UGT2B7, UHRF2, UIMC1, ULK2, ULK3, ULK4, UMODL1,
UMPS, UNC45A, UNC5A, UNC93B1, UNK, UPF2, UPF3B, UPP1, UPP2, UPRT, UQCC1, UQCC4, UQCC6, UQCR10, UQCRB, UQCRB-AS1, UQCRFS1, UQCRH, UQCRQ, URAHP, URB1, URGCP, UROS, USB1, USE1,
USF1, USF2, USF3, USH2A-AS2, USP13, USP14, USP15, USP2, USP2-AS1, USP21, USP22, USP25, USP3, USP30, USP31, USP35, USP36, USP37, USP39, USP40, USP42, USP43, USP46, USP48, USP49,
USP5, USP53, USP54, USP8, UTP11, UTP18, UTP20, UTP23, UTP3, UTRN, UVRAG, UXT, UXT-AS1, VAC14, VAMP1, VAMP2, VAMP7, VAMP8, VAPA, VARS2, VASP, VAT1L, VAV1, VAV3, VCPIP1,
VCPKMT, VDAC1, VDAC2, VDR, VEGFA, VEPH1, VEZT, VGLL4, VHL, VILL, VIPAS39, VIPR1, VIRMA, VIRMA-DT, VKORC1, VMA12, VMA22, VMAC, VMP1, VN1R18P, VPS11, VPS13B, VPS13B-DT, VPS13D, VPS16,
VPS18, VPS25, VPS33A, VPS33B, VPS33B-DT, VPS35L, VPS37A, VPS37B, VPS37C, VPS37D, VPS41, VPS45, VPS4A, VPS4B, VPS50, VPS51, VPS52, VPS53, VPS72, VPS9D1, VRK1, VRK3, VSIG10, VTA1, VTI1A,
VTI1B, VTRNA1-2, VWA3B, VWA8, WAC, WAPL, WAPL-DT, WASF1, WASF2, WASH3P, WASHC2A, WASHC2C, WASHC2FP, WASHC3, WASHC5, WBP1, WBP11P1, WBP2, WDCP, WDFY2, WDHD1, WDPCP, WDR11, WDR11-DT, WDR13,
WDR18, WDR24, WDR35, WDR35-DT, WDR36, WDR38, WDR41, WDR43, WDR46, WDR47, WDR48, WDR5, WDR53, WDR54, WDR55, WDR59, WDR6, WDR73, WDR74, WDR75, WDR76, WDR81, WDR82, WDR83, WDR83OS,
WDR87, WDR89, WDSUB1, WDTC1, WEE1, WEE2-AS1, WFDC3, WHR1, WLS, WNK1, WNT10A, WNT2B, WRAP53, WRAP73, WRN, WRNIP1, WSB2, WWC1, WWOX, WWP2, WWTR1, XAB2, XG, XIST, XKR6,
XKR8, XKR9, XKRX, XNDC1N, XPA, XPC, XPNPEP3, XPO1, XPO4, XPO6, XPO7, XRCC1, XRCC6, XRRA1, XTBD1, XYLT2, YAE1, YAE1-DT, YAP1, YARS1, YBEY, YBX1, YBX3, YIPF1, YIPF2,
YIPF3, YIPF4, YIPF5, YJU2, YKT6, YME1L1, YPEL1, YTHDC1, YTHDF3, YWHAG, YWHAH, YWHAZ, YY1, Y_RNA, Z93241.1, Z93930.3, Z95114.4, Z97192.1, Z99943.1, ZBED11, ZBED6, ZBED8, ZBTB10, ZBTB11, ZBTB17,
ZBTB25, ZBTB26, ZBTB32, ZBTB35, ZBTB4, ZBTB43, ZBTB45, ZBTB47, ZBTB6, ZBTB7A, ZBTB7B, ZBTB7C, ZBTB9, ZC3H10, ZC3H11A, ZC3H12A, ZC3H12C, ZC3H13, ZC3H15, ZC3H18, ZC3H3, ZC3H4, ZC3H6, ZC3HC1, ZCCHC24,
ZCCHC4, ZCCHC7, ZCCHC8, ZCCHC9, ZCWPW1, ZCWPW2, ZDHHC1, ZDHHC12, ZDHHC14, ZDHHC16, ZDHHC18, ZDHHC23, ZDHHC4, ZDHHC6, ZDHHC7, ZEB1, ZEB1-AS1, ZER1, ZFAND1, ZFAND2A, ZFAND2A-DT, ZFAND2B, ZFAND3, ZFAND3-DT, ZFAND4,
ZFAND5, ZFAND6, ZFAS1, ZFAT, ZFC3H1, ZFHX2, ZFP1, ZFP14, ZFP2, ZFP3, ZFP3-DT, ZFP36, ZFP36L1, ZFP62, ZFP64, ZFP90, ZFP91, ZFPL1, ZFR, ZFX, ZFX-AS1, ZFYVE1, ZFYVE16, ZFYVE19, ZFYVE26,
ZFYVE28, ZKSCAN1, ZKSCAN2, ZKSCAN3, ZKSCAN4, ZKSCAN5, ZKSCAN8, ZMAT2, ZMAT5, ZMIZ1-AS1, ZMIZ2, ZMPSTE24, ZMYM2, ZMYND8, ZNF10, ZNF101, ZNF106, ZNF107, ZNF112, ZNF12, ZNF133, ZNF138, ZNF14, ZNF140, ZNF141,
ZNF142, ZNF146, ZNF148, ZNF155, ZNF16, ZNF165, ZNF169, ZNF17, ZNF174, ZNF18, ZNF180, ZNF181, ZNF182, ZNF184, ZNF189, ZNF19, ZNF2, ZNF200, ZNF202, ZNF205, ZNF211, ZNF213, ZNF213-AS1, ZNF214, ZNF219,
ZNF221, ZNF222, ZNF223, ZNF224, ZNF225, ZNF225-AS1, ZNF226, ZNF227, ZNF229, ZNF23, ZNF230, ZNF230-DT, ZNF233, ZNF234, ZNF235, ZNF236, ZNF236-DT, ZNF239, ZNF24, ZNF25, ZNF25-DT, ZNF251, ZNF252P, ZNF252P-AS1, ZNF254,
ZNF26, ZNF260, ZNF263, ZNF268, ZNF274, ZNF276, ZNF277, ZNF280D, ZNF282, ZNF283, ZNF284, ZNF285, ZNF286A, ZNF286B, ZNF292, ZNF30, ZNF302, ZNF304, ZNF317, ZNF319, ZNF32, ZNF324, ZNF324B, ZNF326, ZNF329,
ZNF331, ZNF335, ZNF337, ZNF33A, ZNF341-AS1, ZNF343, ZNF345, ZNF35, ZNF350, ZNF354A, ZNF354B, ZNF354C, ZNF37A, ZNF37BP, ZNF383, ZNF384, ZNF385A, ZNF391, ZNF394, ZNF395, ZNF398, ZNF408, ZNF410, ZNF416, ZNF417,
ZNF418, ZNF419, ZNF420, ZNF426, ZNF426-DT, ZNF43, ZNF431, ZNF433, ZNF433-AS1, ZNF436, ZNF436-AS1, ZNF438, ZNF44, ZNF444, ZNF446, ZNF449, ZNF45, ZNF451, ZNF460, ZNF460-AS1, ZNF461, ZNF473, ZNF48, ZNF484, ZNF485,
ZNF490, ZNF500, ZNF503, ZNF503-AS2, ZNF506, ZNF507, ZNF514, ZNF516, ZNF521, ZNF524, ZNF526, ZNF527, ZNF529, ZNF529-AS1, ZNF530, ZNF532, ZNF540, ZNF546, ZNF549, ZNF550, ZNF551, ZNF552, ZNF554, ZNF561, ZNF561-AS1,
ZNF565, ZNF566, ZNF567, ZNF569, ZNF56P, ZNF570, ZNF571, ZNF572, ZNF573, ZNF576, ZNF579, ZNF580, ZNF581, ZNF583, ZNF584, ZNF585A, ZNF585B, ZNF586, ZNF587, ZNF592, ZNF596, ZNF599, ZNF600, ZNF605, ZNF606,
ZNF606-AS1, ZNF609, ZNF613, ZNF614, ZNF615, ZNF620, ZNF621, ZNF623, ZNF624, ZNF627, ZNF628, ZNF629, ZNF638, ZNF646, ZNF653, ZNF668, ZNF669, ZNF674, ZNF674-AS1, ZNF678, ZNF680, ZNF682, ZNF684, ZNF688, ZNF689,
ZNF691, ZNF691-DT, ZNF697, ZNF701, ZNF702P, ZNF708, ZNF711, ZNF713, ZNF721, ZNF726, ZNF736, ZNF737, ZNF74, ZNF746, ZNF747, ZNF747-DT, ZNF749, ZNF75D, ZNF76, ZNF764, ZNF765, ZNF77, ZNF770, ZNF772, ZNF773,
ZNF774, ZNF775, ZNF776, ZNF780B, ZNF782, ZNF785, ZNF786, ZNF787, ZNF79, ZNF790, ZNF791, ZNF799, ZNF8, ZNF8-DT, ZNF8-ERVK3-1, ZNF805, ZNF81, ZNF818P, ZNF83, ZNF833P, ZNF837, ZNF839, ZNF84, ZNF84-DT, ZNF85,
ZNF850, ZNF850-DT, ZNF860, ZNF862, ZNF875, ZNF879, ZNF892, ZNF91, ZNF92, ZNFX1, ZNHIT2, ZNHIT3, ZNHIT6, ZNRD2, ZNRF2, ZRANB2, ZRANB2-DT, ZRANB3, ZSCAN16, ZSCAN16-AS1, ZSCAN2, ZSCAN20, ZSCAN21, ZSCAN26, ZSCAN32,
ZSCAN5A, ZSCAN5A-AS1, ZSCAN9, ZSWIM3, ZSWIM4, ZSWIM8, ZSWIM9, ZUP1, ZW10, ZWILCH, ZXDC, ZZEF1, ZZZ3
